KCNC4 (Homo sapiens): relations recorded in curated interaction databases

KCNC4 interacts with ABCB10 (IntAct/BioGRID) [PMID 28514442, 33961781]; AMFR (IntAct/BioGRID) [PMID 28514442, 33961781]; B3GAT3 (IntAct/BioGRID) [PMID 28514442, 33961781]; BACE1 (IntAct/BioGRID) [PMID 29507146]; BAG5 (IntAct/BioGRID) [PMID 28514442, 33961781]; BRAF (IntAct/BioGRID) [PMID 28514442, 33961781]; DNAJB1 (IntAct/BioGRID) [PMID 28514442, 33961781]; DNAJB4 (IntAct/BioGRID) [PMID 28514442, 33961781]; DNAJB5 (IntAct/BioGRID) [PMID 28514442, 33961781]; ESYT1 (IntAct/BioGRID) [PMID 28514442, 33961781]; GXYLT2 (IntAct/BioGRID) [PMID 28514442]; HERC3 (IntAct/BioGRID) [PMID 28514442, 33961781]; HSPA2 (BioGRID) [PMID 33961781]; HSPA8 (IntAct/BioGRID) [PMID 28514442, 33961781]; KCNC1 (IntAct/BioGRID) [PMID 28514442, 33961781]; KCNC3 (IntAct/BioGRID) [PMID 28514442, 33961781]; KIAA1549 (BioGRID) [PMID 28514442, 33961781]; LEMD2 (IntAct/BioGRID) [PMID 28514442]; NAT14 (IntAct/BioGRID) [PMID 28514442, 33961781]; NPLOC4 (IntAct/BioGRID) [PMID 28514442, 33961781]; NUS1 (IntAct/BioGRID) [PMID 28514442, 33961781]; PCNA (IntAct) [PMID 26030842]; PDE3B (IntAct/BioGRID) [PMID 28514442, 33961781]; PDZD8 (IntAct/BioGRID) [PMID 28514442, 33961781]; PLD6 (IntAct/BioGRID) [PMID 28514442, 33961781].
KCNC4 interacts with PRKCE (BioGRID) [PMID 33368632]; RHBDD1 (IntAct/BioGRID) [PMID 28514442, 33961781]; RNF215 (IntAct/BioGRID) [PMID 28514442, 33961781]; SLC25A51 (IntAct/BioGRID) [PMID 28514442, 33961781]; SMPD2 (IntAct/BioGRID) [PMID 28514442, 33961781]; SOST (BioGRID) [PMID 22206666]; STUB1 (BioGRID) [PMID 33961781]; TBL2 (BioGRID) [PMID 33961781]; TMEM67 (IntAct/BioGRID) [PMID 26638075]; TYW1 (IntAct/BioGRID) [PMID 28514442, 33961781]; UBAC2 (BioGRID) [PMID 33961781]; VIRMA (BioGRID) [PMID 29507755].